Compounds and their targets, Probes & Drugs
Organism: Homo sapiens

PD242065: ADRA1D (biochemical pActivity 8.06)
(R)-9s: ADRA1D (biochemical pActivity 8.8)
AMSULOSIN: ADRA1D (biochemical pActivity 9.98); ADRA1B (biochemical pActivity 8.96); ADRA1A (biochemical pActivity 10.13)
RWJ-69736: ADRA1D (cellular pActivity 7.1); ADRA1B (cellular pActivity 5.0); ADRA1A (biochemical pActivity 9.19; cellular pActivity 9.18)
KMD-3213: ADRA1D (cellular pActivity 7.87); ADRA1B (cellular pActivity 6.58); ADRA1A (cellular pActivity 8.49)
TAK 259: ADRA1D (cellular pActivity 8.96)
guanabenz: ADRA2A (agonist; biochemical pActivity 7.7); ADRA2B (agonist; biochemical pActivity 8.2); ADRA2C (agonist; biochemical pActivity 6.48)
METHYLDOPATE: ADRA2A (agonist; drug target); ADRA2B (agonist; drug target); ADRA2C (agonist; drug target)
FADOLMIDINE: ADRA2A (agonist; drug target); ADRA2B (agonist; drug target); ADRA2C (agonist; drug target)
MK-912: ADRA2A (antagonist; biochemical pActivity 8.7); ADRA2C (antagonist; biochemical pActivity 9.7); ADRA2B (antagonist; biochemical pActivity 8.2)
IXA4: ADRA2A (biochemical pActivity 4.37)
Indole-3-methanamine: ADRA2A (biochemical pActivity 4.83); ADRA2B (biochemical pActivity 4.83); ADRA2C (biochemical pActivity 4.83)
BAY-403: ADRA2A (biochemical pActivity 5.07); TMEM97 (biochemical pActivity 5.96); HTR3A (biochemical pActivity 6.25)
PD217005: ADRA2A (biochemical pActivity 5.28); ADRA1A (biochemical pActivity 4.21)
OPC-28326: ADRA2A (biochemical pActivity 5.42); ADRA2C (biochemical pActivity 7.86); ADRA1D (antagonist)
Pentiapine: ADRA2A (biochemical pActivity 5.44); ADRA2B (biochemical pActivity 6.24)
AKUAMMIGINE: ADRA2A (biochemical pActivity 5.92; cellular pActivity 6.97); ADRA2B (cellular pActivity 6.94); ADRA2C (cellular pActivity 7.55)
PD180131: ADRA2A (biochemical pActivity 6.09); ADRA2B (biochemical pActivity 6.09); ADRA2C (biochemical pActivity 6.09)
PD217491: ADRA2A (biochemical pActivity 6.3); ADRA1A (biochemical pActivity 6.1)
RS 15385-198: ADRA2A (biochemical pActivity 6.32); ADRA2B (biochemical pActivity 6.32); ADRA2C (biochemical pActivity 6.32)
PD241160: ADRA2A (biochemical pActivity 6.74)
PD182514: ADRA2A (biochemical pActivity 6.74); ADRB2 (biochemical pActivity 6.28)
PD179119: ADRA2A (biochemical pActivity 6.89); ADRA2B (biochemical pActivity 6.89); ADRA2C (biochemical pActivity 6.89)
PD241236: ADRA2A (biochemical pActivity 7.01); ADRA1A (biochemical pActivity 5.54); EPHX2 (cellular pActivity 2.92)
WY 27127: ADRA2A (biochemical pActivity 7.96); ADRA2B (biochemical pActivity 8.28)
WY 26392: ADRA2A (biochemical pActivity 8.66); ADRA2B (biochemical pActivity 8.72)
PD092414: ADRA2A (cellular pActivity 5.59); ADRA2B (cellular pActivity 6.09); ADRA2C (cellular pActivity 7.72)
PD092412: ADRA2A (cellular pActivity 5.76); ADRA2B (cellular pActivity 6.12); ADRA2C (cellular pActivity 7.7)
PD092418: ADRA2A (cellular pActivity 6.52); ADRA2B (cellular pActivity 6.02); ADRA2C (cellular pActivity 7.75)
PD092420: ADRA2A (cellular pActivity 6.67); ADRA2B (cellular pActivity 6.23); ADRA2C (cellular pActivity 8.03)
PD092660: ADRA2A (cellular pActivity 6.73); ADRA2B (cellular pActivity 5.87); ADRA2C (cellular pActivity 8.46)
PD120919: ADRA2A (cellular pActivity 7.25); ADRA2C (cellular pActivity 7.78); ADRA2B (cellular pActivity 6.51)
ADRA2A antagonist 1: ADRA2A (cellular pActivity 7.85); ADRA2B (cellular pActivity 5.76); ADRA2C (cellular pActivity 8.36)
[125I]p-iodoclonidine: ADRA2A (partial agonist; biochemical pActivity 8.8); ADRA2B (partial agonist; biochemical pActivity 8.1); ADRA2C (partial agonist; biochemical pActivity 8.9)
ARC-239: ADRA2B (antagonist; biochemical pActivity 7.25); ADRA2A (antagonist; biochemical pActivity 6.15); ADRA2C (antagonist; biochemical pActivity 7.2)
RS79948: ADRA2B (antagonist; biochemical pActivity 8.6); ADRA2C (antagonist; biochemical pActivity 9.4); ADRA2A (antagonist; biochemical pActivity 8.9)
[3H]MK-912: ADRA2B (antagonist; biochemical pActivity 8.9); ADRA2A (antagonist; biochemical pActivity 8.9); ADRA2C (antagonist; biochemical pActivity 10.1)
CYCLOPENTHIAZIDE: ADRA2B (biochemical pActivity 4.77)
ALINIDINE: ADRA2B (biochemical pActivity 5.19); ADRA2A (biochemical pActivity 5.22)
BAY_726: ADRA2B (biochemical pActivity 5.58); HTR1A (biochemical pActivity 6.7)
